Organism: Bos taurus
Source: Gene Ontology annotations
Aspect: molecular function
Evidence codes: IEA electronic annotation

Genes annotated directly (2):
- ASIC2 (acid sensing ion channel subunit 2): enables, IEA
- ASIC3 (acid sensing ion channel subunit 3): enables, IEA

GO term: pH-gated sodium channel activity
A gated channel activity that enables the transmembrane transfer of a sodium ion by a channel that opens in response to a change in pH.
Identifier: GO:0160125
Parent terms: is a ligand-gated sodium channel activity; is a pH-gated monoatomic ion channel activity
